Set: EPITHELIUM NODE5693
Species: Homo sapiens
Database: SignatureDB (Staudt laboratory)

Genes (9):
CLCA2, CRCT1, DSC2, DSG1, IL1RN, KRT16, PTK6, SCEL, TGM1
